regulation of chromosome segregation
Homo sapiens, Harmonizome dataset GO Biological Process Annotations 2015

Any process that modulates the frequency, rate or extent of chromosome segregation, the process in which genetic material, in the form of chromosomes, is organized and then physically separated and apportioned to two or more sets. (Gene Ontology, GO_0051983)

Link: http://amigo.geneontology.org/amigo/term/GO:0051983
Set type: biological process

Genes (65):
- ECT2 (epithelial cell transforming 2)
- BECN1 (beclin 1)
- CTNNB1 (catenin beta 1)
- CDC27 (cell division cycle 27)
- CDC23 (cell division cycle 23)
- UBE2D1 (ubiquitin conjugating enzyme E2 D1)
- ZNF207 (zinc finger protein 207)
- PTEN (phosphatase and tensin homolog)
- HORMAD1 (HORMA domain containing 1)
- PSMG2 (proteasome assembly chaperone 2)
- ESPL1 (extra spindle pole bodies like 1, separase)
- KIF2C (kinesin family member 2C)
- AURKB (aurora kinase B)
- ATM (ATM serine/threonine kinase)
- TTK (TTK protein kinase)
- UBE2C (ubiquitin conjugating enzyme E2 C)
- KIF2B (kinesin family member 2B)
- FBXO5 (F-box protein 5)
- DLGAP5 (DLG associated protein 5)
- RACGAP1 (Rac GTPase activating protein 1)
- BUB1 (BUB1 mitotic checkpoint serine/threonine kinase)
- ANAPC2 (anaphase promoting complex subunit 2)
- RCC2 (regulator of chromosome condensation 2)
- BUB1B (BUB1 mitotic checkpoint serine/threonine kinase B)
- CDC20 (cell division cycle 20)
- MAD1L1 (mitotic arrest deficient 1 like 1)
- MAD2L1 (mitotic arrest deficient 2 like 1)
- APC (APC regulator of Wnt signaling pathway)
- BUB3 (BUB3 mitotic checkpoint protein)
- UBE2E1 (ubiquitin conjugating enzyme E2 E1)
- CCNB1 (cyclin B1)
- MAD2L2 (mitotic arrest deficient 2 like 2)
- STIL (STIL centriolar assembly protein)
- CDCA5 (cell division cycle associated 5)
- RB1 (RB transcriptional corepressor 1)
- NSMCE2 (NSE2 SUMO ligase component of SMC5/6 complex)
- CHTF18 (chromosome transmission fidelity factor 18)
- CIT (citron rho-interacting serine/threonine kinase)
- ANAPC4 (anaphase promoting complex subunit 4)
- KNSTRN (kinetochore localized astrin (SPAG5) binding protein)
- KLHL22 (kelch like family member 22)
- TEX14 (testis expressed 14, intercellular bridge forming factor)
- CDC6 (cell division cycle 6)
- CSNK2A1 (casein kinase 2 alpha 1)
- CDC16 (cell division cycle 16)
- AXIN2 (axin 2)
- CDC42 (cell division cycle 42)
- SPAG5 (sperm associated antigen 5)
- ANAPC11 (anaphase promoting complex subunit 11)
- SIRT2 (sirtuin 2)
- WAPL (WAPL cohesin release factor)
- SMC5 (structural maintenance of chromosomes 5)
- NEK2 (NIMA related kinase 2)
- ANAPC7 (anaphase promoting complex subunit 7)
- CUL3 (cullin 3)
- CTCF (CCCTC-binding factor)
- ANAPC5 (anaphase promoting complex subunit 5)
- ANAPC10 (anaphase promoting complex subunit 10)
- TPR (translocated promoter region, nuclear basket protein)
- CDC26 (cell division cycle 26)
- ANAPC1 (anaphase promoting complex subunit 1)
- HDAC8 (histone deacetylase 8)
- CENPF (centromere protein F)
- CSNK2A2 (casein kinase 2 alpha 2)
- PLK1 (polo like kinase 1)
